15870177-FigureS3
Homo sapiens, Enrichr library GeneSigDB

Study: PMID:15870177
Set type: gene signatures transcribed from tables of published papers
Resource: https://pubmed.ncbi.nlm.nih.gov/22110038/

Genes (13):
- EGR1 (early growth response 1)
- BCL2 (BCL2 apoptosis regulator)
- LITAF (lipopolysaccharide induced TNF factor)
- IL6 (interleukin 6)
- SLC2A5 (solute carrier family 2 member 5)
- CCR7 (C-C motif chemokine receptor 7)
- IL2RA (interleukin 2 receptor subunit alpha)
- CD44 (CD44 molecule (IN blood group))
- CFLAR (CASP8 and FADD like apoptosis regulator)
- CCND2 (cyclin D2)
- NCF2 (neutrophil cytosolic factor 2)
- CCL22 (C-C motif chemokine ligand 22)
- IRF4 (interferon regulatory factor 4)
